Organism: Gallus gallus
Source: Gene Ontology annotations
Aspect: molecular function
Evidence codes: IBA biological aspect of ancestor; IEA electronic annotation

Genes annotated directly (1):
- GUCA2B: enables, IEA; IBA

Further genes annotated to more specific terms (4):
- GUCA1A
- GUCA1B
- GUCA1C
- NCS1 (neuronal calcium sensor 1)

GO term: guanylate cyclase activator activity
Binds to and increases the activity of guanylate cyclase.
Identifier: GO:0030250
Parent terms: is a cyclase activator activity; is a guanylate cyclase regulator activity
Child terms with annotated genes: calcium sensitive guanylate cyclase activator activity (4)
